GO term: eukaryotic translation initiation factor 2B complex
Species: Danio rerio
Database: Gene Ontology annotations
Description: A multisubunit guanine nucleotide exchange factor which catalyzes the exchange of GDP bound to initiation factor eIF2 for GTP, generating active eIF2-GTP. In humans, it is composed of five subunits, alpha, beta, delta, gamma and epsilon.
Identifier: GO:0005851
Synonyms: eIF-2B; eif2B
Parent terms: is a guanyl-nucleotide exchange factor complex; part of cytoplasm
Aspect: cellular component
Evidence codes: IBA biological aspect of ancestor; IEA electronic annotation

Genes annotated directly (2):
- eif2b4 (eukaryotic translation initiation factor 2B subunit delta): part of, IBA; IEA
- eif2b1 (eukaryotic translation initiation factor 2B subunit alpha): part of, IBA; IEA
